regulation of autophagosome assembly
Caenorhabditis elegans, Gene Ontology annotations

Any process that modulates the frequency, rate or extent of autophagosome assembly.

Identifier: GO:2000785
Synonyms: regulation of autophagic vacuole assembly; regulation of autophagosome biosynthesis; regulation of autophagosome formation
Parent terms: is a regulation of vacuole organization; is a regulation of organelle assembly
Regulates: regulates autophagosome assembly
Child terms with annotated genes: negative regulation of autophagosome assembly (4); positive regulation of autophagosome assembly (4)
Aspect: biological process
Evidence codes: IBA biological aspect of ancestor; IMP mutant phenotype

Genes annotated directly (3):
- ragc-1 (Ras-related GTP-binding protein C): involved in, IMP PMID:22560223
- daf-2 (Insulin-like receptor subunit beta;Protein kinase domain-containing protein;receptor protein-tyrosine kinase): involved in, IMP PMID:22560223
- tbc-12 (Rab-GAP TBC domain-containing protein): involved in, IBA

Further genes annotated to more specific terms (8):
- atg-7 (Ubiquitin-like modifier-activating enzyme ATG7)
- epg-2 (Ectopic P granules protein 2)
- epg-3 (Ectopic P granules protein 3;Transmembrane protein 49)
- epg-4 (Ectopic P granules protein 4)
- epg-5 (Ectopic P granules protein 5)
- lgg-1 (Protein lgg-1)
- rbg-1 (Rab3 GTPase-activating protein catalytic subunit)
- rsks-1 (Ribosomal protein S6 kinase beta)
